ursodeoxycholate 7-beta-dehydrogenase (NAD+) activity
Rattus norvegicus, Gene Ontology annotations

Catalysis of the reaction: NAD+ + ursodeoxycholate = 7-oxolithocholate + H+ + NADH.

Identifier: GO:0106283
Parent terms: is a steroid dehydrogenase activity, acting on the CH-OH group of donors, NAD or NADP as acceptor
Aspect: molecular function
Evidence codes: IEA electronic annotation; ISO sequence orthology; ISS sequence or structural similarity

Genes annotated directly (1):
- Hsd17b10 (hydroxysteroid (17-beta) dehydrogenase 10): enables, ISS; IEA; ISO
